Disease: non-syndromic X-linked intellectual disability 90
Species: Drosophila melanogaster
Database: Alliance of Genome Resources disease annotations
Description: A non-syndromic X-linked intellectual disability characterized by moderate to severe intellectual disability that has material basis in hemizygous mutation in the DLG3 gene on chromosome Xq13.1.
Identifier: DOID:0112041
Synonyms: DLG3-RELATED CONDITION; DLG3-related disorder; INTELLECTUAL DISABILITY, X-LINKED 90; MRX90; XLID90; X-linked intellectual developmental disorder 90
Parent terms: is a non-syndromic X-linked intellectual disability; is a X-linked recessive disease
Evidence codes: IEA electronic annotation

Associated genes (1):
- dlg1 (discs large 1): implicated via orthology, IEA based on DLG3 (Hsa)
